# GO0001578 microtubule bundle formation

Organism: Homo sapiens
Source: miEAA, miRWalk GO mature

microRNAs (35):
hsa-miR-100-5p, hsa-miR-7-5p, hsa-miR-103a-3p, hsa-miR-339-5p, hsa-miR-335-5p, hsa-miR-874-3p, hsa-miR-9-5p, hsa-miR-16-5p, hsa-miR-92a-3p, hsa-miR-155-5p, hsa-miR-324-3p, hsa-miR-149-5p, hsa-miR-215-5p, hsa-miR-26b-5p, hsa-miR-877-5p, hsa-miR-296-3p, hsa-miR-30c-5p, hsa-miR-455-3p, hsa-miR-124-3p, hsa-miR-192-5p, hsa-miR-193b-3p, hsa-miR-1301-3p, hsa-miR-130b-3p, hsa-miR-34a-5p, hsa-let-7b-5p,
hsa-miR-93-5p, hsa-miR-320a-3p, hsa-miR-30d-5p, hsa-miR-132-3p, hsa-miR-222-3p, hsa-miR-99a-5p, hsa-miR-23a-3p, hsa-miR-505-3p, hsa-miR-19b-3p, hsa-miR-92a-1-5p
